# GO0007155 cell adhesion

Organism: Rattus norvegicus
Source: miEAA, miRWalk GO mature

microRNAs (16):
- rno-miR-124-3p
- rno-miR-125a-3p
- rno-miR-125a-5p
- rno-miR-132-3p
- rno-miR-133a-3p
- rno-miR-133b-3p
- rno-miR-212-3p
- rno-miR-218a-5p
- rno-miR-223-3p
- rno-miR-290
- rno-miR-29b-3p
- rno-miR-30c-5p
- rno-miR-335
- rno-miR-382-5p
- rno-miR-409a-3p
- rno-miR-455-5p
